isoleucine transmembrane transport
Schizosaccharomyces pombe, Gene Ontology annotations

The directed movement of isoleucine across a membrane by means of some agent such as a transporter or a pore.

Identifier: GO:1903714
Parent terms: is a amino acid transmembrane transport; is a isoleucine transport; is a carboxylic acid transmembrane transport
Aspect: biological process
Evidence codes: IMP mutant phenotype

Genes annotated directly (2):
- fnx1 (vacuolar amino acid transmembrane transporter Fnx1): involved in, IMP PMID:18503766
- fnx2 (vacuolar amino acid transmembrane transporter Fnx2): involved in, IMP PMID:18503766
